Gene set: SPC105
Organism: Saccharomyces cerevisiae
Source: YeastEnrichr library PPI Hubs BioGRID 2018
Set type: interaction partners of the named gene

Genes (67):
- AME1 (Ame1p)
- ATG17 (protein kinase regulatory subunit ATG17)
- BIL1 (Bil1p)
- BLI1 (Bli1p)
- BNI1 (formin BNI1)
- BUB1 (protein kinase BUB1)
- BUB3 (Bub3p)
- CCR4 (CCR4-NOT core exoribonuclease subunit CCR4)
- CNN1 (centromere-binding protein CNN1)
- COY1 (CCAAT displacement transcription factor COY1)
- DAD2 (Dad2p)
- DSN1 (MIND complex subunit DSN1)
- DYN1 (dynein heavy chain)
- END3 (End3p)
- FIN1 (Fin1p)
- FMP32 (Fmp32p)
- FRT1 (Frt1p)
- HDA2 (Hda2p)
- HSK3 (Hsk3p)
- IPI3 (chromatin-binding/pre-rRNA-processing protein IPI3)
- ISW1 (chromatin-remodeling ATPase ISW1)
- IVY1 (Ivy1p)
- JNM1 (Jnm1p)
- KEL1 (Kel1p)
- KEL2 (Kel2p)
- KIN3 (serine/threonine protein kinase KIN3)
- KRE28 (Kre28p)
- KXD1 (Kxd1p)
- LNP1 (Lnp1p)
- LPX2 (Lpx2p)
- MAD1 (coiled-coil domain-containing protein MAD1)
- MCM10 (Mcm10p)
- MCM21 (Mcm21p)
- MED7 (mediator complex subunit MED7)
- MIF2 (Mif2p)
- MPS1 (serine/threonine/tyrosine protein kinase MPS1)
- MPS3 (Mps3p)
- MTW1 (MIND complex subunit MTW1)
- MUM2 (Mum2p)
- NCA2 (Nca2p)
- NDC80 (kinetochore-associated Ndc80 complex subunit NDC80)
- NDL1 (Ndl1p)
- NKP2 (Nkp2p)
- NNF1 (MIND complex subunit NNF1)
- NOT3 (CCR4-NOT core subunit NOT3)
- NSL1 (MIND complex subunit NSL1)
- NTR2 (Ntr2p)
- NUF2 (kinetochore-associated Ndc80 complex subunit NUF2)
- PEX14 (Pex14p)
- PKC1 (protein kinase C)
- PUF3 (mRNA-binding protein PUF3)
- RAD50 (MRX complex DNA-binding subunit)
- REC107 (Rec107p)
- REF2 (RNA-processing protein REF2)
- SCD5 (Scd5p)
- SLK19 (Slk19p)
- SNF7 (ESCRT-III subunit protein SNF7)
- SNX41 (Snx41p)
- SPC105 (kinetochore-microtubule binding complex subunit SPC105)
- SPC110 (Spc110p)
- SPC24 (kinetochore-associated Ndc80 complex subunit SPC24)
- SPC25 (kinetochore-associated Ndc80 complex subunit SPC25)
- SSA1 (Hsp70 family ATPase SSA1)
- TSC11 (TORC2 complex subunit TSC11)
- UBR2 (putative ubiquitin-protein ligase UBR2)
- VAB2 (Vab2p)
- YBP2 (Ybp2p)
